# ZFP92 (ZFP92 zinc finger protein)

Organism: Homo sapiens
Source: ChEA3 tissue library, urinary
Content: genes co-expressed with the factor in samples of this tissue

Co-expressed genes (300):
CEP164P1, RP11-756A22.7, VPS11, SPTLC1P1, SYNJ2BP-COX16, RP11-403I13.9, RP11-407P15.1, ZNF705A, CTD-2285G11.1, SIGLEC22P, PKD1L3, RP4-614O4.11, AC007272.3, PGBD4P3, RP11-727A23.1, RP11-885B4.2, PFN1P3, RP5-937E21.8, DEFB109D, ANTXRLP1, AC016582.2, LGALS9DP, TRGV1, ZNF705EP, CTD-2666L21.1,
RP11-343C2.9, CTD-2313N18.7, BMS1P21, RP11-369J21.13, H3P4, PPP1R2P1, FAM187B2P, RP11-236F9.2, RP11-505K9.4, GBGT1, RP11-193F5.4, XX-FW81066F1.2, YTHDF3, RP11-84A14.6, AC130709.1, CHRM1, TRGV3, MIPEPP3, RP11-508N22.9, RP11-123K3.4, OR52V1P, AP002884.2, CYP2G1P, CTXN2, RP11-23J9.7,
AC018804.6, RP11-73B2.6, RP11-382B18.5, MRPL35P3, AC090958.5, OR2A1, SUGT1P1, SRP54-AS1, OR7E47P, BMS1P12, AC213203.1, BMS1P7, FAM238A, RP3-465N24.5, RP11-402G3.5, GLUD1P2, WASHC2FP, RP11-474N8.9, RP11-119D9.4, OR52H2P, ENPP7P1, CR848007.2, RP11-77K12.5, C14orf180, RP11-403P17.5,
STRIP1, RP11-301M17.1, TRGV2, PFN1P4, RP11-157L3.6, CCL27, RPS4XP16, RP11-574E24.3, RP11-586K12.13, AC023908.1, RPS21P4, LMO7DN, MBL1P, CCDC192, RP11-402G3.3, RP11-697N18.3, RP11-23J9.6, IDSP1, RNASE3, RNASE4, OR5AH1P, SPAAR, XXBAC-BPG181B23.6, PARP4P3, PGA5,
PHF24, PFN1P8, AC055876.1, REP15, POM121L9P, RFPL1, RP11-643G16.4, UBXN8, SMURF2P1, MICE, PFN1P6, AC243587.1, HMGN2P5, CSPG4P13, PRSS51, RPL23AP51, HMGN2P28, RP1-302G2.5, TEX12, RP11-266K4.1, AC131097.4, PPP1R2, RP11-134G8.6, RP5-875O13.6, RP11-50E11.2,
HCG27, TSTD3P, GCSHP3, RP11-1223D19.2, RP11-303G3.6, RP11-903H12.5, RP11-605P22.1, RP11-403F21.4, CCPG1, PTCHD3P1, RPL23AP34, GJA9, WASHC2EP, NR2E3, RP11-58C22.1, LA16C-306E5.2, OR5BK1P, RP11-795F19.5, GS1-259H13.13, RP11-89K11.1, CYP4F25P, RPL23AP53, GOLGA8M, AC144568.4, CCDC196,
CTC-295J13.3, TBC1D26, AC004381.8, RP11-506K19.1, AC092835.2, RP3-511B24.5, ANKRD62P1, ABHD16A, AC005779.2, MISFA, RP11-100G15.10, RP11-340E6.1, OR6E1P, TEX21P, RP11-262H14.11, RP11-529H20.3, TAS2R12P, GLUD1P6, GRM5, FAM86FP, RP11-213G2.1, RNASE2, MGAM2, TRIM26BP, GPR79P,
AGAP13P, GLUD1P3, RP1-172H20.4, DEFB109B, ZBTB32, SPDYE18, RP13-33H18.1, RP11-848G14.2, BMS1P4, TPTE2P6, HMGN2P27, RAB40AL, ANG, EEF1DP2, PIK3R6, RP11-134E15.1, RP11-96L14.7, RPS10P2, ESRRAP2, RP11-727A23.8, TPTE2P3, AC018735.1, OR3A3, RP11-119F19.4, AC027682.1,
PABPC1P4, ST7, ADAM20P1, RP11-81A22.5, ZBTB45P1, AC010547.9, RPS3AP34, IGKJ2, GPR55, PSPC1P1, ULK4P2, ADAM21, HSFY2, AGAP10P, HCG22, RP11-27I1.4, OR51K1P, KIAA0040, NPPA, ACOT6, MED28P7, RP13-210D15.4, PDE4DIPP4, C1QTNF9B, BTNL10P,
RP11-404P21.9, MRPS31P4, AP003419.11, RP11-113D6.10, FAM86HP, RP4-777O23.3, HMGB1P35, RP11-12A20.11, AF011889.5, RP11-472I20.5, RP11-295P9.13, ANOS2P, RP11-244K5.6, C3orf86P, RPL23AP65, NUDT7, RP11-322E11.6, RP11-98L12.2, FAM91A3P, TSSK1B, KRTAP5-2, BLID, RP11-17M15.2, RP11-495P10.10, FAM90A12,
SLC30A5, CH17-13I23.3, NINJ2, RP11-763B22.3, RP11-141C7.5, LRRC37A6P, RP11-104G3.2, KRT18P12, RP11-274B21.13, RP11-453E17.3, RP11-214K3.25, RP11-100G15.12, SERGEF, LINC00674, KCNK4, RPSAP41, RPL23AP1, LINC02881, UBE2L2, RP11-343C2.7, RP11-141C7.2, CCDC180, CLDN34, MBL3P, FAM91A1,
ARSLP1, TRBV27, INHCAP, ACKR5, LILRA3, KCNIP2, SCAMP1, HNRNPA1P7, SIGLEC16, NFATC3, ENPP7P3, RP11-464D20.2, OR2A42, RP11-111F5.5, HLA-J, RP11-475I24.9, BBOF1, ORAI3, GS1-114I9.3, CH17-385C13.2, IFNWP19, BTG1P1, NRN1L, RP11-12A20.13, BRD3OS
